Organism: Caenorhabditis elegans
Source: Gene Ontology annotations
Aspect: molecular function
Evidence codes: IEA electronic annotation; IMP mutant phenotype

Genes annotated directly (2):
- csp-2 (Putative inactive caspase subunit p14): enables, IEA
- csp-3 (Non-catalytic caspase homolog csp-3): enables, IMP (has input ced-3) PMID:18776901; IEA

GO term: zymogen binding
Binding to a zymogen, an enzymatically inactive precursor of an enzyme that is often convertible to an active enzyme by proteolysis.
Identifier: GO:0035375
Parent terms: is a enzyme binding
